Organism: Homo sapiens
Source: miEAA, miRWalk GO mature

microRNAs (5):
- hsa-miR-423-5p
- hsa-miR-1301-3p
- hsa-miR-93-5p
- hsa-miR-92a-3p
- hsa-miR-148b-3p

microRNA set: GO0021631 optic nerve morphogenesis
